Organism: Homo sapiens
Source: Enrichr library GO Biological Process 2026
Set type: genes annotated to a Gene Ontology biological process
Resource: http://www.geneontology.org/

Genes (14):
NUDT21, FARSA, CBR4, PKD1, CPSF7, PKD2, GRIN1, HSD17B8, KRT10, CPSF6, GRIA3, KRT1, FARSB, GRIN2B

Gene list: Protein Heterotetramerization (GO:0051290)
